GO term: riboflavin biosynthetic process
Species: Nakaseomyces glabratus CBS 138
Database: Gene Ontology annotations
Description: The chemical reactions and pathways resulting in the formation of riboflavin (vitamin B2), the precursor for the coenzymes flavin mononucleotide (FMN) and flavin adenine dinucleotide (FAD).
Identifier: GO:0009231
Synonyms: riboflavin anabolism; riboflavin biosynthesis; riboflavin formation; riboflavin synthesis; vitamin B2 biosynthesis; vitamin B2 biosynthetic process
Parent terms: is a riboflavin metabolic process; is a water-soluble vitamin biosynthetic process; is a flavin-containing compound biosynthetic process
Aspect: biological process
Evidence codes: IEA electronic annotation; IMP mutant phenotype

Genes annotated directly (7):
- CAGL0K11022g: acts upstream of or within, IEA
- RIB3 (3,4-dihydroxy-2-butanone-4-phosphate synthase RIB3): acts upstream of or within, IMP PMID:39404356; IEA
- RIB5 (riboflavin synthase): acts upstream of or within, IMP PMID:39404356
- RIB7 (2,5-diamino-6-(ribosylamino)-4(3H)-pyrimidinone 5'-phosphate reductase): acts upstream of or within, IMP PMID:39404356
- RIB4 (lumazine synthase RIB4): acts upstream of or within, IMP PMID:39404356
- RIB1 (GTP cyclohydrolase II): acts upstream of or within, IMP PMID:35308400; IMP PMID:39404356
- RIB2 (bifunctional DRAP deaminase/tRNA pseudouridine synthase RIB2): acts upstream of or within, IMP PMID:39404356
